Set: nrxn3
Species: Homo sapiens
Database: Harmonizome dataset GeneRIF Biological Term Annotations
Description: neurexin 3. This gene encodes a member of a family of proteins that function in the nervous system as receptors and cell adhesion molecules. Extensive alternative splicing and the use of alternative promoters results in multiple transcript variants and protein isoforms for this gene, but the full-length nature of many of these variants has not been determined. Transcripts that initiate from an upstream promoter encode alpha isoforms, which contain epidermal growth factor-like (EGF-like) sequences and laminin G domains. Transcripts initiating from the downstream promoter encode beta isoforms, which lack EGF-like sequences. Genetic variation at this locus has been associated with a range of behavioral phenotypes, including alcohol dependence and autism spectrum disorder. [provided by RefSeq, Dec 2012] (NCBI Entrez Gene Database, 9369)
Set type: biological term
Association: gene-biological term associations from literature-supported statements describing functions of genes
Measurement: association by literature curation

Genes (8):
FOXQ1, FTO, LYPLAL1, MSRA, NRXN3, TFAP2B, TMEM18, TSHR
